Organism: Homo sapiens
Source: KEA3, GTEx.coexp library
Content: genes co-expressed with the kinase across GTEx samples

Co-expressed genes (300):
TPD52L3, TTLL5, TMPRSS12, LRRIQ3, PABPC3, ODAD4, OSCP1, IQCH, TSPYL5, TSNAXIP1, DDX25, RNF157-AS1, DPCD, ZFP91, RIBC1, RBM46, PHF7, TMEM232, DDX4, IFT70A, LRRC27, PPP3R2, C16orf95, SAMD15, KIF4B,
MARCHF11, FAM186B, CCDC157, ACRBP, PIWIL1, FAM181A, CFAP99, SPATA33, CCDC136, TDRD5, CCDC121, CCDC34, AMZ2, ANKRD42, MORN2, GLIPR1L2, CFAP206, NRAV, GKAP1, ALMS1, CATSPERE, SYCP3, CCDC42, LCA5L, C1orf141,
TTC29, CCDC180, DMRTC2, AKAP3, SCAND3, DNAI7, CCDC181, KASH5, MYADML, TKTL2, STAG3, HSF2BP, MGAT4D, CFAP184, PRPS1L1, FBXO15, MSL3B, RIBC2, HORMAD1, REXO5, C5orf47, REDIC1, TTLL13, SOX30, ADAD1,
SRSF12, IPO5, DRG1, SMC1B, SENP2, CKAP5, DNAH8, CCDC172, MORC1, ZPBP, MCMDC2, ELP5, TERB1, IHO1, DRC2, KIF24, ADAM2, PAPOLB, PCM1, AURKC, LEKR1, IFT88, NKAPL, LINC00654, FAM229B,
HORMAD2, CFAP221, NME5, ABCA17P, YPEL1, AGBL5, ANKRD30BL, BSN-DT, GRK4, LINC00567, STKLD1, SPATA4, PACRGL, KRABD1, ARMC3, CATSPERT, COPRS, DRC5, DNALI1, EFCAB6, ASZ1, PRRC2A, ZNF473, C16orf96, CENPS,
GDF9, CCDC158, CCT2, PPP1R42, MROH8, CDKL3, ACRV1, SLC25A3P1, C9orf43, SPESP1, LINC00837, KHDRBS3, ZNF541, PIAS2, ZC3H14, TCAM1P, GLB1L, LINC02475, BRD8, GPR137, PIWIL2, CFAP57, BRAP, LIAT1, ZNF793-AS1,
ANKRD45, DCUN1D1, LINC00879, ZFAND4, ZFHX2, TBL2, ZNF546, SLC9B1, TEX30, PRR19, ZC2HC1C, IFT22, SPATA16, POM121L2, RNF32, COIL, COX8C, DAW1, SPATA22, EIF4G3, SLC9C2, IQUB, CFAP300, DRC10, MEIOB,
ADAM29, ANKRD7, PIH1D2, SRPK2, DRC7, STK31, WDR93, LINC01206, RFX4, HSF5, CCNY, RAD17, TUBA3C, PPM1G, KIF9, DEUP1, MEIG1, CCDC91, KRT18P55, TPTE2, MROH2B, CCDC62, SPATA7, EFCAB11, LINC00905,
TEX14, SYNGR4, DAZL, LINC02318, C16orf46, SYCE1, DNAJC5G, GPR135, MOV10L1, ODF2, GSTM3, SPA17, SYCP1, CCDC110, TBPL1, NUP210L, SPATA17, BOLL, MORF4L1, CFAP46, SAYSD1, MEIOC, DMRTB1, ADAM30, LIN28B,
TOMM34, ZNF569, C2orf42, LDHC, LDHAL6B, PIERCE1, GMCL2, ZNF571-AS1, CCDC87, FKBP6, TSPYL6, ADAM32, HSPA4L, C18orf63, CCDC74B, KCTD19, CUL3, PPIL6, SPDYA, LRWD1, IFT122, CEP43, TSGA10, HDGFL1, RUVBL2,
TMEM225B, SHCBP1L, LINC02901, TRIM36, SLC25A31, RBMXL2, ZPBP2, TDRD1, FANK1, EXD1, KLHDC9, PSMA8, WDR87, MFF, UBE2N, MORC2-AS1, EID3, RNF17, AK9, TERB2, CCNA1, ODAD2, ARHGAP35, CFAP53, DNAAF8,
SLCO6A1, TTC21A, LRTOMT, SPAG6, MAJIN, ADCY10, CCT6B, MAEL, ADAM18, SBNO1, C1orf94, SSX2IP, DCAF4L2, KDM4D, LZTFL1, FAM225A, DYNLRB2, BRDT, LRRC73, ZMYND12, USP29, EFCAB5, CETN3, CIBAR1, DBF4B

Kinase: NEK4 (NIMA related kinase 4)
